Organism: Homo sapiens
Source: Enrichr library Rummagene transcription factors
Set type: gene sets mined from supplementary tables of open-access papers
Resource: https://rummagene.com/

Genes (39):
ZNG1F, SCAMP1, MOB4, MPC2, ZNG1A, POLR1F, GFM2, REEP5, TEAD1, MID1, ATP5IF1, ZNG1C, MBNL1, ZNG1B, EIF5B, ZFP90, TM9SF3, SYNPO2, PTAR1, GALNT7, FBXL2, PPFIA3, SLC40A1, HCLS1, BPTF,
PCSK1, SERINC3, ARB2A, EPDR1, TBC1D19, ZNG1E, EIF4A2, NET1, EVI5, HPS5, ARID4B, LSP1, HIGD1A, PDPN

Gene set: PMC3702285-cddis2013211x6.pdf-9-ZNF813 ZNF813
Study: PMC3702285
